cerebellar cortex development
Mus musculus, miEAA, miRPathDB GO Biological process mature

microRNAs (3):
- mmu-miR-369-3p
- mmu-miR-374b-5p
- mmu-miR-874-3p
